Organism: Danio rerio
Source: Alliance of Genome Resources disease annotations
Evidence codes: IEA electronic annotation

Associated genes (13):
- calca (calcitonin related polypeptide alpha): implicated via orthology, IEA based on Calca (Rno)
- calcr (calcitonin receptor): implicated via orthology, IEA based on Calcr (Rno)
- hbl2 (hexose-binding lectin 2): implicated via orthology, IEA based on MBL2 (Hsa) | marker via orthology, IEA based on MBL2 (Hsa)
- hbl1 (hexose-binding lectin 1): implicated via orthology, IEA based on MBL2 (Hsa) | marker via orthology, IEA based on MBL2 (Hsa)
- hbl4 (hexose-binding lectin 4): marker via orthology, IEA based on MBL2 (Hsa) | implicated via orthology, IEA based on MBL2 (Hsa)
- tlr4ba (toll-like receptor 4b, duplicate a): marker via orthology, IEA based on Tlr4 (Rno)
- mbl2 (mannose binding lectin 2): implicated via orthology, IEA based on MBL2 (Hsa) | marker via orthology, IEA based on MBL2 (Hsa)
- irf5 (interferon regulatory factor 5): implicated via orthology, IEA based on IRF5 (Hsa)
- apoea (apolipoprotein Ea): implicated via orthology, IEA based on APOE (Hsa)
- vwf (von Willebrand factor): implicated via orthology, IEA based on VWF (Hsa)
- rpl30 (ribosomal protein L30): implicated via orthology, IEA based on RPL30 (Hsa)
- apoeb (apolipoprotein Eb): implicated via orthology, IEA based on APOE (Hsa)
- tlr9 (toll-like receptor 9): marker via orthology, IEA based on Tlr9 (Rno)

Further genes annotated to more specific terms (6):
- stat4 (signal transducer and activator of transcription 4)
- ifng1r (interferon gamma related)
- ifng1 (interferon gamma 1)
- ido1 (indoleamine 2,3-dioxygenase 1)
- il1fma (interleukin-1 family member A)
- traf3 (TNF receptor-associated factor 3)

Disease: herpes simplex
A viral infectious disease that results in formation of lesions, located in mouth, located in face, located in genitalia, or located in hands, has material basis in Human herpesvirus 1 (Simplexvirus humanalpha1) or 2 (Simplexvirus humanalpha2), which are transmitted by direct contact with an active lesion or body fluid of an infected person.
Identifier: DOID:8566
Synonyms: Herpesvirus hominis disease
Parent terms: is a Viral Skin Diseases; is a Herpesviridae Infections
Child terms with annotated genes: herpes simplex virus keratitis (4); genital herpes (1); Herpes Simplex Encephalitis (1); eczema herpeticum (3)
